Latent Tuberculosis
Rattus norvegicus, Rat Genome Database disease ontology annotations

The dormant form of TUBERCULOSIS where the person shows no obvious symptoms and no sign of the causative agent (Mycobacterium tuberculosis) in the SPUTUM despite being positive for tuberculosis infection skin test.

Identifier: DOID:9007432
Synonyms: Latent Tuberculoses; Latent Tuberculosis Infection; Latent Tuberculosis Infections
Parent terms: is a tuberculosis
Evidence codes: ISO sequence orthology

Genes annotated directly (5):
- Abcb1a (ATP binding cassette subfamily B member 1A): ISO PMID:29602771
- Chit1 (chitinase 1): ISO PMID:17693102
- Gpa33 (glycoprotein A33): ISO PMID:29602771
- Kit (KIT proto-oncogene receptor tyrosine kinase): ISO PMID:29602771
- Tlr4 (toll-like receptor 4): ISO PMID:25928077
